ERG (ETS transcription factor ERG)
Homo sapiens, ChEA3 tissue library, adipose

Content: genes co-expressed with the factor in samples of this tissue

Co-expressed genes (300):
PECAM1, MYCT1, SPARCL1, MEOX2, NOSTRIN, JAM2, GIMAP8, FLT1, PRKCH, EMCN, DIPK2B, KLHL3, LMO2, TAL1, MYO5C, CD93, CYYR1, ADGRF5, PTPRB, S1PR1, CD34, SHE, FLI1, ANKRD29, LDB2,
ABLIM1, ADGRL4, AIF1L, CASP10, MTUS1, PARM1, PKP4, RHOJ, LRRC8C, TMEM273, SLC60A1, DOCK9, A2M, SEMA6A, CDH5, SH3BGRL2, SV2B, GIMAP6, SHROOM4, CEP68, ABLIM3, EFCAB14, TEK, SEC14L1, CD300LG,
C6orf141, AFDN, SOX7, NEK3, KLF8, LNX1, TM4SF18, LRCH1, FGD5, POGZ, KDR, RBMS2, CCL14, EPB41L2, ESAM, APOL3, PALMD, CEP112, DSG2, HLA-E, KL, GBP4, CARD8, FAM124B, PRPF3,
MFSD6, EPAS1, OGA, EZH1, GIMAP5, RAPGEF5, GPRC5B, LAMA3, NDRG2, ZNF366, TNFSF10, TMC7, BTNL9, PREX2, RBM25, RP11-693N9.2, FRY, NKTR, CENATAC, PER3, CNTNAP3B, PTPRM, EIF4E3, CALM1, UACA,
AQP7, DGKE, ZNF662, MMRN2, ARHGEF15, F8, ECSCR, NR5A2, ROBO4, MT-ND1, C1orf115, YTHDC1, RNF38, SNX1, SLC6A16, ARHGEF7, KLF11, FAM107A, ETS1, ENPEP, USP4, GPR160, F11R, HERC2P9, TSPAN12,
ZMAT1, TMEM150C, KIAA1671, SUN1, DMTF1, RBM17, SORBS1, PNN, BCL6B, CLEC1A, N4BP2L1, MAGI1, SCN4B, GIMAP7, NASP, NTRK2, TCF4, COL25A1, CCDC85A, MRTFB, TACR1, AMY2B, STAT5B, PCDH19, MARK1,
PDE2A, LHFPL6, SRSF4, DPY19L2, MFNG, LPAR6, RBM6, ENPP4, GPIHBP1, MT-ND4, UPF3A, DCAF5, ALDH2, GOLGA6L5P, PGM5, MT-ND2, LRRC70, CTNND1, EFNA1, PPP1R13B, PNISR, SCN11A, HEY1, CIDEB, DSC2,
CRY2, ITGA1, GIPC3, USHBP1, EEF2K, SRSF5, FOXJ3, PTPN18, GIMAP4, MEOX1, GPRASP1, PDGFB, MOB3B, RGS5, FUT1, POU6F1, APBB2, TSPAN18, IRAG2, DACH1, GNAL, RRN3P1, XAF1, TDRP, ZNF33A,
SENP7, MT-ND5, TACC1, RAPGEF3, CA4, LY6G5B, ITSN1, MT-CO1, NEURL1B, ADRB2, FAM13C, GABRE, GIMAP1, IKBKB, SCN4A, FNBP4, TIE1, DDX17, CLIC2, LUC7L3, RIMKLB, MPHOSPH8, SOCS2, ARID4A, MYZAP,
ARGLU1, HSD17B13, GPC3, ST6GAL1, MECOM, MYLIP, GYG2, WAC, CAPN11, RBM5, CBX7, RCSD1, PIK3R3, PCDH12, NLRP1, STARD9, FAXDC2, NOTCH4, DNM3, LUC7L, RNPC3, ZNF83, RBP7, KCTD12, PLEKHH2,
GOLGA8J, PCDH1, PODXL, ABO, HNRNPH3, ZNF704, MAN2A2, APOD, AHSA2P, ARHGEF6, MLKL, C2CD2, ZNF204P, GIMAP2, FRMD3, WWP1, CHRDL1, SLC25A27, CTD-2224J9.8, CEP95, WHAMMP2, SLTM, SEPTIN4, TMEM50B, AQP1,
LRATD2, KAT2B, LGALS8, RASGRF2, TRIM52, BHLHE41, EPB41L4A, ANKRD10, BRD7, WSB1, MT-CYB, RNF180, RGS22, CD74, KLF3, ENTREP1, ALS2CL, MTURN, ECM2, NPIPB5, HLA-DOA, RIPK3, LUC7L2, TENM1, GARRE1
